Relations of Homo sapiens SEC14L3 in MSigDB transcription factor motif sets, through Pathway Commons

SEC14L3 has its expression controlled by ALX1; ATF2; CEBPA; MAZ; NFIL3; PITX2; TEAD1; TRAF4.